Brunet-Wagner neurodevelopmental syndrome
Xenopus tropicalis, Alliance of Genome Resources disease annotations

An autosomal recessive intellectual developmental disorder characterized by infantile hypotonia and severely impaired development affecting both motor and cognitive skills that has material basis in homozygous or compound heterozygous mutation in the RBL2 gene on chromosome 16q12.

Identifier: DOID:0061126
Synonyms: BRUWAG
Parent terms: is a autosomal recessive intellectual developmental disorder; is a syndrome; is a Muscle Hypotonia
Evidence codes: IEA electronic annotation

Associated genes (1):
- rbl2 (retinoblastoma-like 2): implicated via orthology, IEA based on RBL2 (Hsa)
